# pou

Organism: Homo sapiens
Source: Harmonizome dataset GeneRIF Biological Term Annotations
Set type: biological term
Association: gene-biological term associations from literature-supported statements describing functions of genes
Measurement: association by literature curation

Genes (8):
- EWSR1 (EWS RNA binding protein 1)
- HNF1B (HNF1 homeobox B)
- HSPB1 (heat shock protein family B (small) member 1)
- NANOG (Nanog homeobox)
- POU1F1 (POU class 1 homeobox 1)
- POU4F1 (POU class 4 homeobox 1)
- POU4F2 (POU class 4 homeobox 2)
- POU5F1 (POU class 5 homeobox 1)
